JHOS2 OVARY TenPx33
Homo sapiens, Enrichr library CCLE Proteomics 2020

Set type: proteins with high abundance in a cell line or tissue by mass spectrometry
Resource: https://portals.broadinstitute.org/ccle

Genes (590):
AACS, ACAP3, ACTN2, ACTR1B, ADAM12, ADAMTS15, ADCK5, ADCY5, ADGRG2, ADGRV1, AEBP2, AHCYL1, AKT1, ALG12, ALG3, ALPP, AMER1, AMZ2, ANKEF1, ANKRD31, ANKRD36C, ANOS1, ANXA1, ANXA11, ANXA13,
APBA1, APBB1, APOOL, ARF4, ARF6, ARFGAP1, ARHGAP29, ARHGAP5, ARHGEF28, ARL6IP6, ARMCX3, ARMCX5, ARPIN, ARRDC3, ASAP2, ATG14, ATP10D, ATP5MK, ATP8B2, ATXN3, B3GALNT1, B3GLCT, B3GNT1, B4GALT6, B4GALT7,
BAG5, BBS1, BCLAF3, BECN1, BET1L, BIRC2, BOC, BRAF, BRK1, BTD, C11orf68, C16orf54, CALCOCO1, CAP2, CAPS, CASTOR1, CAV1, CAV2, CAVIN1, CAVIN2, CAVIN3, CCDC50, CCDC85C, CCN1, CCN2,
CCND1, CD4, CD59, CD81, CD99L2, CDC42BPB, CDC42BPG, CDC50B, CDH13, CDKN1B, CDKN1C, CDNF, CDSN, CEP162, CEP170B, CFAP45, CFLAR, CFP, CGB2, CHKB, CHM, CHMP6, CHORDC1, CITED2, CLDN1,
CLDN11, CLDN4, CLIC3, CLIC4, CMTM7, CNIH1, COL13A1, COL8A1, COMMD1, COPG1, CRBN, CREB3L1, CREBZF, CRIM1, CRISPLD2, CRY1, CRYZL1, CTTNBP2NL, CUL3, CUL4B, CUL5, CUL7, CYB5D2, CYB5R2, CYLD,
CYP11A1, DAB2IP, DCAF5, DCAF6, DCDC1, DCUN1D2, DENND5A, DERA, DET1, DGKD, DGKK, DNAJC5, DNAL4, DNASE1L1, DOP1A, DYNC1H1, DYNC1LI1, DYNC1LI2, DYNC2I2, DYNC2LI1, DYNLRB1, DYNLT1, EBAG9, EEF1A2, EHD1,
EHD2, EHD3, EHHADH, EIF4A2, EIF4G2, EIF5, ENDOD1, EOMES, EPM2AIP1, EPS8L2, ERAP2, ERG28, ERICH5, ERRFI1, ETAA1, EVA1A, EVA1B, EVI5L, EXOC1, EXOC3L4, EXOC5, EXOC6B, EXT1, FAAP24, FAM110C,
FAM120A, FAM171B, FAM89B, FARP1, FAT4, FBXW9, FCGR2A, FERMT2, FERRY3, FEZ1, FHIP1A, FHIP1B, FHL1, FMN2, FMO4, FN3KRP, FOXD3, FRMD6, FTH1, FZD1, G6PC3, GAS1, GAS6, GATA4, GATD1,
GBP2, GFRA1, GFUS, GKAP1, GLUD2, GMPPB, GNAS, GOLGA3, GOLGA8Q, GOLPH3L, GPRASP2, GPRC5A, GRAMD2B, GREM1, GSDMD, GSK3B, GYPA, HDAC8, HDDC3, HECTD1, HENMT1, HIKESHI, HPX, HRH1, HSBP1,
HSP90AA1, HYI, IFNAR1, IFT70A, IFT80, IGBP1, IL13RA1, IL17RC, ILDR2, ILK, INF2, INHBA, IP6K2, IQCN, IQGAP1, IQGAP3, IQSEC1, ITGA3, ITM2B, KANK2, KANK4, KAT2B, KDELR3, KDM4D, KIAA1549L,
KITLG, KLF10, KLHL36, KLHL5, KRABD3, KRTCAP3, L1CAM, L3HYPDH, LAMA5, LAPTM4A, LAT, LCA5, LEPROT, LIMS2, LMBRD1, LMLN, LPAR1, LPP, LRRC14, LRRC32, LTBP2, LTBP3, LXN, LYPD1, LZTFL1,
LZTR1, MAGEA10, MAGED4, MAGT1, MAMDC2, MAML2, MAP4K3, MAP4K5, MAP7D3, MAPK3, MAST2, MBOAT2, MCOLN3, ME3, MEFV, METAP2, METTL5, MFAP5, MFHAS1, MGAT4B, MGMT, MIDN, MIF4GD, MMADHC, MMP10,
MMP9, MOB2, MPEG1, MPPE1, MROH1, MSRA, MT1G, MT1L, MT2A, MTR, MTUS2, MUC20, MVK, MYH11, MYH4, MYH7B, MYH9, MYL3, NAA30, NAA35, NAALAD2, NACC1, NALCN, NCBP1, NCEH1,
NCKAP1, NDST2, NEK6, NEK7, NEU3, NFKBIA, NIBAN2, NIPSNAP3A, NIPSNAP3B, NOX5, NPEPL1, NPEPPS, NPTX2, NR1D1, NR2F2, NT5E, NTNG1, OBSL1, OGA, OLFML2B, ORMDL3, OSBPL2, OXSR1, P2RY2, PACS1,
PAFAH1B2, PAH, PANX2, PAPLN, PARL, PARVA, PARVB, PAWR, PBLD, PCDH19, PCDH20, PCDHB5, PCDHB8, PCDHGA10, PCDHGC4, PDE1C, PDK2, PEA15, PERP, PEX11G, PGBD3, PHKB, PHKG2, PHYKPL, PIGW,
PIGX, PIK3R6, PJA1, PKN2, PLAAT3, PLCD1, PLEC, PLEKHM1, PLK2, PLPP3, PLXNB2, PODXL, POFUT2, POMGNT2, PPP1R13B, PPP1R15A, PPP1R21, PPP1R3D, PPP1R3G, PPP2R5C, PPP2R5E, PRDX6, PRF1, PRKCZ, PRRC1,
PRRT3, PRTN3, PTGIS, PTK2, PURA, PYCR3, QNG1, RAB19, RAB44, RAB5A, RABL2B, RAF1, RALBP1, RALGPS2, RAPH1, RASIP1, RASSF7, RBIS, RBL2, RBP7, RBSN, RCAN3, RECQL, REPS2, RFESD,
RHAG, RIC8A, RIC8B, RIN1, RIOK3, RIPK4, RIT1, RNF19A, RNH1, ROR2, RRAS, RRM1, RTBDN, RUSF1, S100A5, SACK1H, SAMD12, SAV1, SAYSD1, SBF1, SBF2, SCFD1, SCNN1A, SCRN2, SDC4,
SEC23A, SENP8, SEPTIN10, SEPTIN8, SEPTIN9, SERF1A, SERINC1, SERPINB13, SETD3, SH3GL2, SHB, SIDT2, SLC16A2, SLC25A52, SLC26A2, SLC35A5, SLC35B3, SLC35E1, SLC41A2, SLC44A2, SLC45A2, SLC48A1, SLC4A11, SLC52A2, SLC9A6,
SLITRK4, SNAP91, SNX17, SORCS2, SPANXC, SPIN3, SPOCK2, SRR, SSX2, ST3GAL5, ST6GALNAC1, STAM2, STARD13, STAT2, STK24, STRADA, STRIP1, STX11, STX2, SUMF1, SYNJ2, TACSTD2, TAX1BP3, TBC1D10B, TBC1D9B,
TBCK, TCEAL3, TCEAL5, TIPRL, TLCD4, TLE4, TLR9, TM7SF2, TMEM126A, TMEM128, TMEM184A, TMEM200A, TMEM263, TMEM59, TMPPE, TNFRSF11B, TNFRSF1A, TNFRSF8, TNFSF9, TNS2, TNS3, TPD52L2, TRAPPC3, TRAPPC4, TRAPPC6B,
TRIM21, TRIM44, TRIM68, TRIOBP, TRMT2B, TRMT5, TSPAN13, TSPAN4, TSPAN9, TSR3, TUBAL3, TUBB4B, TUBB6, TXNDC16, TXNRD3, TYW2, UACA, UBE3B, UBLCP1, UBTD1, UBXN11, UEVLD, UGCG, UNC13C, UPK3B,
UPK3BL1, UROD, USP30, USP40, VNN1, VPS13A, VPS26A, VPS29, VPS45, VPS8, VSIG10L, WASHC3, WDR45, WDR45B, WDR48, WDR54, WHAMM, XK, YAP1, YIF1A, YIPF2, YIPF6, YWHAQ, ZAP70, ZBED6,
ZBTB47, ZC2HC1A, ZDHHC2, ZDHHC20, ZDHHC3, ZFPM2, ZFTRAF1, ZFYVE21, ZNF358, ZNF518A, ZNF557, ZNF667, ZNF672, ZSCAN18, ZSCAN25
